# PD232653

Organism: Homo sapiens
Source: Probes & Drugs

Targets (4):
- MAPT (microtubule associated protein tau): biochemical pActivity 4.72
- POLB (DNA polymerase beta): biochemical pActivity 4.9
- THRB (thyroid hormone receptor beta): biochemical pActivity 7.5
- TP53 (tumor protein p53): biochemical pActivity 4.7
